identical protein binding (part 1 of 2)
Mus musculus, Gene Ontology annotations

Binding to an identical protein or proteins.

Identifier: GO:0042802
Synonyms: isoform-specific homophilic binding
Parent terms: is a protein binding
Child terms with annotated genes: protein homodimerization activity (823)
Aspect: molecular function
Further genes annotated only to more specific terms: 464
Evidence codes: EXP inferred from experiment; IBA biological aspect of ancestor; IDA direct assay; IEA electronic annotation; IMP mutant phenotype; IPI physical interaction; ISO sequence orthology; ISS sequence or structural similarity; TAS traceable author statement

Genes annotated directly (440):
- 2310057M21Rik: enables, IPI with 2310057M21Rik (has input 2310057M21Rik) PMID:11591653
- Abcb10: enables, IPI with Abcb10 (has input Abcb10) PMID:15215243; IEA
- Ache: enables, IPI with Ache (has input Ache) PMID:8626792
- Acot7: enables, IPI with Acot7 PMID:17563367
- Acvr2a: enables, IPI with Acvr2a (has input Acvr2a) PMID:8612709
- Acy3: enables, IDA PMID:14656720; IPI with Acy3 PMID:17434493; IPI with Acy3 PMID:20921362; IPI with Acy3 PMID:23010594
- Adipoq: enables, IPI with Adipoq (has input Adipoq) PMID:12087086; IPI with Adipoq (has input Adipoq) PMID:14522956; IPI with Adipoq (has input Adipoq) PMID:15210937; IPI with Adipoq PMID:17292892; 6 more
- Adipor1: enables, IDA PMID:12802337
- Adipor2: enables, IDA PMID:12802337
- Ahcy: enables, IPI with Ahcy (has input Ahcy) PMID:8419320; ISO
- Ahr: enables, IPI with Ahr (has input Ahr) PMID:24001774
- Aim2 (absent in melanoma 2): enables, IPI with Aim2 PMID:19158676; IEA; ISO
- Aire: enables, IPI with Aire PMID:11533054; IEA; ISO
- Alad: enables, IPI with Alad (has input Alad) PMID:11591653; IEA; ISO
- Amelx: enables, IPI with Amelx PMID:11852235; IPI with Amelx PMID:20304108; IDA PMID:23896516; IPI with Amelx PMID:9041053; 2 more
- Amotl2: enables, IDA PMID:16019084
- Ano1 (anoctamin 1, calcium activated chloride channel): enables, IPI with Ano1 (has input Ano1) PMID:23576756; IPI with Ano1 PMID:29236684; IPI with Ano1 PMID:29236691; IEA; 1 more
- Ano2: enables, IPI with Ano2 (has input Ano2) PMID:23576756
- Ano6: enables, IPI with Ano6 (has input Ano6) PMID:23576756
- Apaf1: enables, IPI with Apaf1 (has input Apaf1) PMID:10830166; IPI with Apaf1 (has input Apaf1) PMID:15907471; ISO; IEA
- Apoa1: enables, IPI with Apoa1 (has input Apoa1) PMID:11744719; IPI with Apoa1 (has input Apoa1) PMID:8049247; IEA; ISO
- App: enables, ISO; ISO PMID:23986251
- Arid3a: enables, IPI with Arid3a (has input Arid3a) PMID:15456761
- Asgr1: enables, IPI with Asgr1 (occurs in liver; has input Asgr1) PMID:7961705
- Atg16l1: enables, IPI with Atg16l1 PMID:12665549; IEA; ISO
- Axin1: enables, IPI with Axin1 (has input Axin1) PMID:10318824; IPI with Axin1 (has input Axin1) PMID:15579909; IPI with Axin1 (has input Axin1) PMID:18632848; IPI with Axin1 (has input Axin1) PMID:9920888; 3 more
- Baiap2l2 (BAI1-associated protein 2-like 2): enables, IPI with Baiap2l2 PMID:21743456
- Bak1: enables, IPI with Bak1 PMID:10950869; ISO; IEA
- Bax: enables, IPI with Bcl2 (has input Bcl2) PMID:10582606; IPI with Bax (has input Bax) PMID:12925707; IPI with Bax (has input Bax) PMID:8631771; IPI with Bax PMID:26299946; 2 more
- Bcl10: enables, IPI with Bcl10 PMID:16831874; IEA; ISO
- Bcl2l10: enables, IPI with Bcl2l10 (has input Bcl2l10) PMID:9878060
- Becn1: enables, IPI with Becn1 (has input Becn1) PMID:27994061
- Bhlha15: enables, IPI with Bhlha15 (has input Bhlha15) PMID:15024058
- Bhlhe22: enables, IPI with Bhlhe22 (has input Bhlhe22) PMID:22284184
- Bnip3 (BCL2/adenovirus E1B interacting protein 3): enables, IPI with Bnip3 (has input Bnip3) PMID:22044588; ISO; IEA
- Bnip3l: enables, IPI with Bnip3l (has input Bnip3l) PMID:9867803; IEA; ISO
- Bri3: enables, ISO PMID:15606899
- C1qb: enables, IPI with C1qb (has input C1qb) PMID:10964938
- C1ql2: enables, IDA PMID:18783346
- C1ql3: enables, IPI with C1ql3 PMID:25752542
- C1ql4: enables, IDA PMID:23449976
- C1qtnf1: enables, IPI with C1qtnf1 (has input C1qtnf1) PMID:15231994
- C1qtnf2: enables, IPI with C1qtnf2 (has input C1qtnf2) PMID:15231994; IDA PMID:18783346
- C1qtnf3: enables, IDA PMID:18783346; IEA; ISO
- C1qtnf5: enables, IDA PMID:17122142; IDA PMID:18783346; IEA; ISO
- C1qtnf6: enables, IDA PMID:18783346; ISO
- C1qtnf7: enables, IPI with C1qtnf7 (has input C1qtnf7) PMID:15231994; IPI with C1qtnf7 (has input C1qtnf7) PMID:18783346
- C1qtnf9 (C1q and tumor necrosis factor related protein 9): enables, IPI with C1qtnf9 (has input C1qtnf9) PMID:18783346; ISO
- Capn8: enables, IPI with Capn8 (has input Capn8) PMID:17646163
- Casc3: enables, IEA; ISO PMID:12080473
- Casp8ap2: enables, IDA PMID:10235259
- Cav1: enables, IPI with Cav1 (has input Cav1) PMID:8552590; IEA; ISO
- Cbll1: enables, IPI with Cbll1 PMID:22252131
- Cbln1: enables, IPI with Cbln1 (has input Cbln1) PMID:10964938
- Cbr2: enables, IDA PMID:7705352; IPI with Cbr2 (has input Cbr2) PMID:7705352
- Cbx1: enables, IPI with Cbx1 PMID:10747027; IPI with Cbx1 (has input Cbx1) PMID:15947784
- Cbx5: enables, IPI with Cbx5 (has input Cbx5) PMID:8978696; IEA; ISO
- Ccdc91: enables, IPI with Ccdc91 (has input Ccdc91) PMID:11591653
- Cct7: enables, IPI with Cct7 (has input Cct7) PMID:11591653
- Cd2 (CD2 antigen): enables, IPI with Cd2 (has input Cd2) PMID:1383383; ISO
- Cd209d: enables, IPI with Cd209d (has input Cd209d) PMID:16682406
- Cd276: enables, IPI with Cd276 PMID:23583036
- Cd38: enables, IPI with Cd38 PMID:22863568
- Cd79b: enables, IPI with Cd79b PMID:20696394; IEA; ISO
- Cd8a (CD8 subunit alpha): enables, IPI with Cd8a (has input Cd8a) PMID:15749886
- Cda: enables, IPI with Cda (has input Cda) PMID:11591653; IEA; ISO
- Cdh1: enables, IPI with Cdh1 (has input Cdh1) PMID:12460580; IPI with Cdh1 PMID:20190754; IPI with Cdh1 PMID:20190755; IPI with Cdh1 PMID:21300292; 2 more
- Cdh13: enables, IPI with Cdh13 (has input Cdh13) PMID:15210937
- Cdh2: enables, IPI with Cdh2 PMID:20190754; IPI with Cdh2 PMID:21300292; IPI with Cdh2 PMID:21572446
- Cdh8: enables, IPI with Cdh8 PMID:18682221
- Cdh9: enables, IPI with UniProtKB:P70407 PMID:21867881
- Cebpa: enables, IPI with Cebpa (has input Cebpa) PMID:12821655; IEA; ISO
- Cebpb: enables, IPI with Cebpb PMID:12177065
- Cebpd (CCAAT/enhancer binding protein delta): enables, IPI with Cebpd (has input Cebpd) PMID:12821655
- Cep72: enables, IPI with Cep72 (has input Cep72) PMID:11591653
- Cgas: enables, IPI with Cgas PMID:28902841; IPI with Cgas PMID:30135424
- Chka: enables, IPI with Chka (has input Chka) PMID:16371353
- Clcc1: enables, IDA PMID:37142673
- Cldn1: enables, IPI with Cldn1 PMID:10562289; IEA; ISO
- Cldn2: enables, IPI with Cldn2 PMID:10562289; IEA; ISO
- Cldn3: enables, IPI with Cldn3 PMID:10562289; IEA; ISO
- Cmya5: enables, IPI with PR:Q70KF4 (has input PR:Q70KF4) PMID:14688250
- Col1a1: enables, IPI with Col1a1 (has input Col1a1) PMID:9213002; IEA; ISO
- Col2a1: enables, IPI with Col2a1 PMID:22248926
- Col7a1: enables, IPI with Col7a1 PMID:21570975
- Coro1a: enables, IPI with Coro1a PMID:15800061
- Cryba1: enables, IPI with PR:P02525 (has input PR:P02525) PMID:14717595
- Cryba2: enables, IPI with Cryba2 (has input Cryba2) PMID:14717595
- Crybb2 (crystallin, beta B2): enables, IPI with Crybb2 (has input Crybb2) PMID:14717595; IEA; ISO
- Csf1: enables, IPI with Csf1 PMID:22902366; ISO; IEA
- Ctnna1: enables, IPI with Ctnna1 PMID:23417122; IEA; ISO
- Ctnna2 (catenin alpha 2): enables, IPI with Ctnna2 PMID:23417122
- Ctps1: enables, IBA; IEA; ISO
- Ctps2: enables, IBA; IEA; ISO
- Ctse: enables, IPI with Ctse (has input Ctse) PMID:15100295
- Cul3: enables, IPI with Cul3 (has input Cul3) PMID:22709582
- Dact3: enables, IPI with Dact3 PMID:21718540
- Dazl: enables, IPI with Dazl PMID:10903443
- Dctpp1: enables, IPI with Dctpp1 (has input Dctpp1) PMID:17320107; IEA; ISO
- Ddx21: enables, IDA PMID:21703541
- Defa31 (defensin, alpha, 31): enables, IPI with PR:P50715 (occurs in intestine; has input PR:P50715) PMID:15235601
- Desi1: enables, IPI with Desi1 PMID:22370726
- Diaph1: enables, IPI with Diaph1 PMID:10559899; IPI with Diaph1 PMID:12906795; IPI with Diaph1 PMID:16472745
- Disc1: enables, IPI with Disc1 PMID:30561706; IEA; ISO
- Dlk2: enables, IPI with Dlk2 (has input Dlk2) PMID:21419176
- Dmbx1 (diencephalon/mesencephalon homeobox 1): enables, IPI with Dmbx1 (has input Dmbx1) PMID:15890343
- Dmrt1 (doublesex and mab-3 related transcription factor 1): enables, IPI with Dmrt1 (has input Dmrt1) PMID:17605809; IEA; ISO
- Dmrt2: enables, IPI with Dmrt2 (has input Dmrt2) PMID:17605809
- Dmrta1: enables, IPI with Dmrta1 (has input Dmrta1) PMID:17605809
- Dmrta2: enables, IPI with Dmrta2 (has input Dmrta2) PMID:17605809
- Dmrtc2: enables, IPI with Dmrtc2 (has input Dmrtc2) PMID:17605809
- Dnm1: enables, IPI with Dnm1 (has input Dnm1) PMID:20700442; ISO; IEA
- Dvl2: enables, IPI with Dvl2 PMID:17529994; IPI with Dvl2 PMID:21189423; IEA; ISO
- Dynlrb1: enables, IPI with Dynlrb1 PMID:14752807
- Dyrk1a: enables, IPI with Dyrk1a PMID:21965663; IPI with Dyrk1a PMID:9070862; ISO
- E2f8: enables, IPI with E2f8 (has input E2f8) PMID:15722552; IPI with E2f8 PMID:15722552
- Ehd2: enables, IPI with Ehd2 PMID:17914359; IPI with Ehd2 PMID:24508342
- Eif2ak3: enables, IPI with Eif2ak3 PMID:16973740; ISO
- Emilin1: enables, IDA PMID:14701737; IEA; ISO
- Emsy: enables, IPI with Cbx1 (has input Cbx1) PMID:15947784
- Enpp1: enables, IPI with Enpp1 PMID:23041369
- Epha4 (Eph receptor A4): enables, IPI with Epha4 PMID:16977320
- Ephb2: enables, IPI with Ephb2 PMID:16977320
- Epm2a (epilepsy, progressive myoclonic epilepsy, type 2 gene alpha): enables, IPI with Epm2a (has input Epm2a) PMID:16971387; IEA
- Eps15: enables, IPI with Eps15 PMID:18154663; ISO
- Erfe: enables, IPI with Erfe (has input Erfe) PMID:22351773
- Fas (Fas cell surface death receptor): enables, IDA PMID:8524870; ISO
- Fcer1g: enables, IPI with Fcer1g (has input Fcer1g) PMID:15184345; IEA; ISO
- Fcho2: enables, IPI with Fcho2 PMID:17540576; IPI with Fcho2 PMID:21762413; ISO
- Fgfr1op2: enables, IPI with Fgfr1op2 (has input Fgfr1op2) PMID:19959814
- Fgl1: enables, IPI with Fgl1 PMID:30580966
- Fkbp1a: enables, IPI with Fkbp1a (has input Fkbp1a) PMID:22750946
- Flt1: enables, IPI with Flt1 (has input Flt1) PMID:11591653
- Flt3l: enables, IPI with Flt3l (has input Flt3l) PMID:8896402
- Foxp1: enables, IPI with Foxp1 (has input Foxp1) PMID:14701752; ISO
- Foxp2: enables, IPI with Foxp2 (has input Foxp2) PMID:14701752; IEA; ISO
- Foxp3: enables, IPI with Foxp3 (has input Foxp3) PMID:16769892
- Foxp4: enables, IPI with Foxp4 (has input Foxp4) PMID:14701752
- Fth1: enables, IPI with Fth1 PMID:11591653; IPI with Fth1 PMID:32647824; IPI with Fth1 PMID:33087931; ISO
- G6pdx: enables, IPI with G6pdx (has input G6pdx) PMID:9169132; ISO
- Gabpb2: enables, IPI with Gabpb2 (has input Gabpb2) PMID:7958862
- Gadd45g: enables, IPI with UniProtKB:Q9Z111 PMID:18445651
- Gata3: enables, IPI with Gata3 (has input Gata3) PMID:18621058
- Gdf6: enables, IPI with Gdf6 (has input Gdf6) PMID:16049014
- Gdf7 (growth differentiation factor 7): enables, IPI with Gdf7 (has input Gdf7) PMID:16049014
- Ggn: enables, IPI with Ggn (has input Ggn) PMID:14982849
- Gipc1: enables, IPI with Gipc1 (has input Gipc1) PMID:15975910
- Gjb1: enables, IPI with Gjb1 (has input Gjb1) PMID:20578039
- Gjc3 (gap junction protein, gamma 3): enables, IPI with Gjc3 (has input Gjc3) PMID:20578039
- Gls: enables, IPI with Gls PMID:22228304
- Gnmt: enables, IBA; ISO; IEA
- Gnpda1: enables, IBA
- Gnpda2: enables, IBA
- Gpr139 (G protein-coupled receptor 139): enables, IPI with Gpr139 (has input Gpr139) PMID:16378626
- Gpr62: enables, IMP PMID:28912303
- Grem2: enables, IMP PMID:23063586; IPI with Grem2 PMID:23850456
- Gstm1: enables, IPI with Gstm1 (has input Gstm1) PMID:2689439; ISO
- Gstm2 (glutathione S-transferase, mu 2): enables, IPI with Gstm2 (has input Gstm2) PMID:2689439; ISO
- Gstm5 (glutathione S-transferase, mu 5): enables, IPI with Gstm5 (has input Gstm5) PMID:9545290; IEA; ISO; ISO PMID:9545290
- Gypa: enables, IPI with Gypa (occurs in erythrocyte; has input Gypa) PMID:12940824; ISO
- Hand1: enables, IPI with Hand1 (occurs in transcription regulator complex) PMID:10924525; IDA PMID:23911935
- Hcn1: enables, IPI with Hcn1 PMID:22006928; ISO; IEA
- Helt: enables, IPI with Helt (has input Helt) PMID:14764602
- Hexb: enables, IPI with Hexb (has input Hexb) PMID:8269854; ISO; IEA
- Hey1 (hairy/enhancer-of-split related with YRPW motif 1): enables, IPI with PR:Q9WV93 (has input PR:Q9WV93) PMID:11076679; IEA
- Hey2: enables, IPI with Hey2 (has input Hey2) PMID:11076679; IEA
- Hgs (HGF-regulated tyrosine kinase substrate): enables, IPI with Hgs PMID:16615908
- Hnf1a: enables, IPI with Hnf1a (has input Hnf1a) PMID:15182178; IPI with Hnf1a (has input Hnf1a) PMID:1685988; IPI with Hnf1a (has input Hnf1a) PMID:2044952
- Hnf1b: enables, IPI with Hnf1b (has input Hnf1b) PMID:1363228; IPI with Hnf1b (has input Hnf1b) PMID:15647252; IPI with Hnf1b (has input Hnf1b) PMID:1673925; IPI with Hnf1b (has input Hnf1b) PMID:1685988; 3 more
- Hprt1: enables, IPI with Hprt1 (has input Hprt1) PMID:11591653; IEA; ISO
- Hsf2: enables, IPI with Hsf2 (has input Hsf2) PMID:18755693
- Hsf4: enables, IPI with Hsf4 (has input Hsf4) PMID:18755693; ISO; IEA
- Hsp90aa1: enables, IPI with Hsp90aa1 (has input Hsp90aa1) PMID:12885400; IEA; ISO
- Htr3a: enables, IPI with Htr3a PMID:30401837; IPI with Htr3a PMID:30401839; IPI with Htr3a PMID:20023641; IPI with Htr3a PMID:25119048; 1 more
- Hvcn1: enables, IPI with Hvcn1 PMID:18583477; IEA; ISO
- Ifi27l2b: enables, IDA PMID:21151029; ISO
- Ighm: enables, IPI with UniProtKB:P01872 PMID:24963139
- Ighmbp2: enables, ISO PMID:19299493
- Iigp1: enables, IDA PMID:12732635; IPI with Iigp1 PMID:21203588
- Ikbkg: enables, IPI with Ikbkg PMID:18216269; IPI with Ikbkg PMID:20211142; IEA; ISO
- Ikzf2: enables, IPI with Ikzf2 (has input Ikzf2) PMID:9560339
- Ikzf4: enables, IPI with Ikzf4 (has input Ikzf4) PMID:10218586
- Il12b: enables, IPI with Il12b (has input Il12b) PMID:12871593; IEA; ISO
- Irf3: enables, IPI with Irf3 (occurs in fibroblast; has input Irf3) PMID:12855817; IPI with Irf3 (occurs in macrophage; has input Irf3) PMID:12855817; IPI with Irf3 (occurs in macrophage; has input Irf3) PMID:12872135; IPI with Irf3 (has input Irf3) PMID:14556004; 6 more
- Jam3: enables, IPI with Jam3 (has input Jam3) PMID:16093349; IEA; ISO
- Jmjd6: enables, IPI with Jmjd6 (has input Jmjd6) PMID:21060799; IEA; ISO
- Kash5: enables, IDA PMID:24062341
- Kcnj2: enables, IPI with Kcnj2 (occurs in Golgi apparatus) PMID:16834334; IPI with Kcnj2 (occurs in Golgi apparatus) PMID:21703452; IEA; ISO
- Kcnk1: enables, IDA PMID:24496152; IEA; ISO
- Kcnk2: enables, IDA PMID:24496152
- Kcnma1: enables, IDA PMID:17303127; ISO; IEA
- Kctd13: enables, IPI with Kctd13 (has input Kctd13) PMID:11591653; IEA; ISO
- Kctd20: enables, IPI with Kctd20 (has input Kctd20) PMID:11591653
- Kdm6a: enables, IDA PMID:23028370
- Keap1: enables, IMP PMID:16581765; IPI with Keap1 PMID:20133743
- Khdc1a: enables, IDA PMID:20668163; IEA
- Khdc1b (KH domain containing 1B): enables, IDA PMID:20668163; IEA
- Khdrbs1: enables, IPI with Khdrbs1 PMID:10077576; IPI with Khdrbs1 PMID:20211142; ISO; IEA
- Kif7: enables, IPI with UniProtKB:B7ZNG0-2 PMID:24952464
- Kirrel2: enables, IDA PMID:26324709
- Klrb1b: enables, IPI with Klrb1b PMID:10229823; IPI with Klrb1b PMID:12858173
- Klrb1c: enables, IPI with Klrb1c (has input Klrb1c) PMID:10229823
- Klre1: enables, IPI with Klre1 (has input Klre1) PMID:14707119; ISO; IEA
- Klrk1: enables, IPI with Klrk1 (has input Klrk1) PMID:11567106
- L1cam: enables, IPI with PR:P11627 (has input PR:P11627) PMID:18550718; IDA PMID:8557754; IDA PMID:9048906
- Lce1a2: enables, IPI with Lce1a2 (has input Lce1a2) PMID:11591653; ISO
- Lcn3: enables, IDA PMID:7813422; IPI with Lcn3 (has input Lcn3) PMID:7813422
- Lcp1: enables, IPI with Lcp1 (has input Lcp1) PMID:11591653
- Ldb1: enables, IPI with Ldb1 (has input Ldb1) PMID:19323994
- Lect2: enables, IPI with Lect2 PMID:23352894; ISO
- Lnx1: enables, IPI with Lnx1 (has input Lnx1) PMID:11922143; IEA; ISO
- Lnx2: enables, IPI with Lnx2 (has input Lnx2) PMID:11922143; IEA; ISO
- Lrrc41: enables, IPI with Lrrc41 (has input Lrrc41) PMID:22709582
- Lrrc8a (leucine rich repeat containing 8A VRAC subunit A): enables, IPI with Lrrc8a PMID:29769723; IPI with Lrrc8a PMID:30775971; IEA; ISO
- Lrrk2: enables, IPI with Lrrk2 PMID:21390248; IPI with Lrrk2 PMID:22952686; IPI with Lrrk2 PMID:27357661; IEA; 1 more
- Ly6g5c: enables, IDA PMID:17008713; IEA; ISO
- Ly6g6c: enables, IDA PMID:17008713; IEA; ISO
- Ly6g6d: enables, IDA PMID:17008713; IEA; ISO
- Map1s: enables, IDA PMID:15528209
- Mapk1 (mitogen-activated protein kinase 1): enables, IPI with Mapk1 (occurs in cytoplasm) PMID:26267534; IEA; ISO
- Mapk1ip1: enables, IPI with Mapk1ip1 (has input Mapk1ip1) PMID:11591653
- Marcks: enables, IDA PMID:15640140
- Mbd2: enables, IPI with Mbd2 PMID:23335972
- Mcoln2: enables, IPI with Mcoln2 (has input Mcoln2) PMID:26432893
- Mesd: enables, IPI with Mesd PMID:21397184
- Mid1ip1: enables, IPI with Mid1ip1 PMID:20457939
- Mief1: enables, IPI with Mief1 PMID:24508339; IEA; ISO
- Mixl1: enables, IPI with Mixl1 PMID:22164283
- Mkln1: enables, IPI with Mkln1 PMID:25579817; IEA; ISO
- Mocs2: enables, IPI with Mocs2 (has input Mocs2) PMID:11591653
- Msi1: enables, IPI with Msi1 PMID:26197342; IEA; ISO
- Mstn: enables, IDA PMID:28257634; IEA; ISO
- Mtmr2: enables, IPI with Mtmr2 (has input Mtmr2) PMID:16399794
- Mtss1: enables, IPI with Mtss1 PMID:17292833; ISO
- Muc20 (mucin 20): enables, ISO PMID:15314156
- Mycbp2 (MYC binding protein 2, E3 ubiquitin protein ligase): enables, IPI with Mycbp2 (has input Mycbp2) PMID:15976448
- Myo5a: enables, IPI with Myo5a PMID:20018767; IPI with Myo5a PMID:20133809
- Myom3: enables, IPI with Myom3 (has input Myom3) PMID:18177667
- Mypop: enables, IPI with Mypop (has input Mypop) PMID:15615774
- Nampt (nicotinamide phosphoribosyltransferase): enables, IPI with Nampt PMID:16783373; IPI with Nampt PMID:16783377; ISO; IEA
- Nanog: enables, IPI with Nanog PMID:18436640
- Naxe: enables, IPI with Naxe (has input Naxe) PMID:18202122
- Nde1: enables, IPI with Nde1 (has input Nde1) PMID:15571978; IEA; ISO
- Ndel1: enables, IPI with Ndel1 PMID:17997972; IEA; ISO
- Nectin2: enables, IPI with Nectin2 PMID:22902367; IEA; ISO
- Nefl: enables, EXP PMID:38358563; IEA; ISO
- Nell2: enables, IDA PMID:32198364; ISO; IEA
- Nfkb1: enables, IPI with Nfkb1 (has input Nfkb1) PMID:15220916; ISO; IEA
- Nlgn2: enables, IPI with Nlgn2 PMID:18250328
- Nlrc4: enables, IPI with Nlrc4 PMID:26449474; IPI with Nlrc4 PMID:26449475; IPI with Nlrc4 PMID:26585513; IEA; 1 more
- Npm1 (nucleophosmin 1): enables, IPI with Npm1 (has input Npm1) PMID:24616519; ISO; IEA
- Npr2: enables, IPI with Npr2 (has input Npr2) PMID:14514678
- Nr3c1: enables, IPI with Nr3c1 (has input Nr3c1) PMID:7883868
- Nr4a1: enables, IPI with Nr4a1 (has input Nr4a1) PMID:18388149
- Nrbp1: enables, IPI with Nrbp1 PMID:12176995
- Nrn1: enables, IPI with Nrn1 (has input Nrn1) PMID:18265009
- Nrn1l: enables, IPI with Nrn1l (has input Nrn1l) PMID:18265009
- Nup35: enables, IPI with Nup35 (has input Nup35) PMID:16962612
- Olfm1: enables, IPI with Olfm1 (has input Olfm1) PMID:15927402
- Olfml2a: enables, IPI with Olfml2a (has input Olfml2a) PMID:15836428
- Olfml2b: enables, IPI with Olfml2b (has input Olfml2b) PMID:15836428
- Olig2: enables, IPI with Olig2 (has input Olig2) PMID:15655114
- Omg: enables, IDA PMID:1373175
- Otop1: enables, ISS; IBA
- Otop3: enables, ISS; IBA
- P2rx7: enables, IPI with P2rx7 (occurs in neuromuscular junction; has input P2rx7) PMID:15713258; ISO
- Pabpn1: enables, ISO PMID:18495660
- Pacsin1: enables, IPI with Pacsin1 PMID:20404169
- Pafah1b1: enables, IPI with Pafah1b1 (has input Pafah1b1) PMID:11344260
- Pcbd1: enables, IPI with Pcbd1 (has input Pcbd1) PMID:15182178; IEA; ISO
- Pcbd2: enables, IPI with Pcbd2 (has input Pcbd2) PMID:15182178
- Pcdha4: enables, IDA PMID:27161523
- Pcdha7: enables, IDA PMID:27161523
- Pcdhb6: enables, IDA PMID:27161523
- Pcdhb8: enables, IDA PMID:27161523
- Pcsk1: enables, IPI with Pcsk1 PMID:19376969
- Pdcd6ip: enables, IPI with Pdcd6ip PMID:19523902
- Pdzd7: enables, IPI with Pdzd7 (has input Pdzd7) PMID:25406310
- Per2: enables, IPI with Per2 PMID:19402751; IPI with Per2 PMID:20211142; IPI with Per2 PMID:24737000
- Pfkm: enables, IPI with Pfkm (occurs in sperm; has input Pfkm) PMID:19889946; ISO; IEA
- Piezo1: enables, IPI with UniProtKB:E2JF22 PMID:22343900; IPI with UniProtKB:E2JF22 PMID:26390154; IPI with UniProtKB:E2JF22 PMID:29176668; IPI with UniProtKB:E2JF22 PMID:29261642; 1 more
- Pik3ap1: enables, IPI with Pik3ap1 PMID:15102471
- Pkd2: enables, IPI with Pkd2 PMID:20408813; IEA; ISO
- Pkd2l1: enables, IPI with Pkd2l1 PMID:16891422; IPI with Pkd2l1 PMID:20408813
- Pld6: enables, IPI with Pld6 PMID:23064227; IEA
- Plec: enables, IDA (occurs in keratinocyte; occurs in epidermis; occurs in hemidesmosome) PMID:22144912
- Plin5: enables, IPI with Plin5 PMID:21148142
- Plk4: enables, IPI with Plk4 PMID:17174311; IEA; ISO
- Plxna2: enables, IPI with Plxna2 PMID:20877282; IPI with Plxna2 PMID:20881961
- Poc5 (POC5 centriolar protein): enables, IPI with Poc5 (has input Poc5) PMID:11591653
- Polg2: enables, IPI with Polg2 PMID:11172710
- Pou2f3: enables, IPI with Pou2f3 (has input Pou2f3) PMID:7682011
- Ppp2ca: enables, ISO PMID:19029245
- Prdm6: enables, IPI with Prdm6 (has input Prdm6) PMID:16537907; IEA; ISO
- Prdx1: enables, IPI with Prdx1 PMID:21516123; ISO
- Prdx3: enables, IPI with Prdx3 (has input Prdx3) PMID:11591653; IEA; ISO
- Prdx4: enables, IPI with Prdx4 (has input Prdx4) PMID:21835919
- Prnp: enables, IPI with Prnp PMID:19805070; IPI with Prnp PMID:20345906; IPI with Prnp PMID:21041683; IPI with Prnp PMID:21441913; 5 more
- Prrc1: enables, IPI with Prrc1 (has input Prrc1) PMID:11591653
- Prtg: enables, IPI with Prtg (has input Prtg) PMID:20335479
- Psap: enables, IPI with Psap (has input Psap) PMID:12867159; ISO
- Ptpre: enables, IPI with Ptpre (has input Ptpre) PMID:12861030
- Pts: enables, IPI with Pts (has input Pts) PMID:11591653; IPI with Pts (has input Pts) PMID:9894812; ISO
- Pycard: enables, IPI with Pycard (has input Pycard) PMID:24407287; IEA; ISO
- Pycr3: enables, IPI with Pycr3 (has input Pycr3) PMID:11591653
- Rab3ip: enables, IDA PMID:26258637; ISO
- Rab9: enables, IPI with Rab9 PMID:25220469
- Rab9b: enables, IPI with Rab9b PMID:25220469
- Rad18: enables, ISO PMID:25023518
- Rag1: enables, IPI with Rag1 PMID:19396172; IPI with Rag1 PMID:21149691
- Rdh16: enables, IDA PMID:16223484; IPI with Rdh16 (has input Rdh16) PMID:16223484
- Rela: enables, IPI with Rela PMID:19338389; IPI with Rela PMID:19887633; IEA; ISO
- Relb: enables, IPI with Relb PMID:16154093
- Rest: enables, IPI with Rest PMID:11039732
- Rgmb: enables, IDA PMID:14985445
- Ripor2 (RHO family interacting cell polarization regulator 2): enables, IMP PMID:27269051
- Rnaseh1: enables, IPI with PR:O70338 (has input PR:O70338) PMID:15831789
- Rnf17: enables, IPI with Rnf17 (has input Rnf17) PMID:16093322
- Rpl7: enables, ISO PMID:8441630
- Rrm2: enables, IMP PMID:8130196
- Runx1t1: enables, IPI with Runx1t1 (has input Runx1t1) PMID:15509789
- Rxrb: enables, IPI with Rxrb (has input Rxrb) PMID:7831303
- Rxrg: enables, IPI with Rxrg (has input Rxrg) PMID:7831303
- Ryr2: enables, IPI with Ryr2 PMID:12324472; IPI with Ryr2 PMID:20427316; IEA; ISO
- S100a16: enables, IPI with S100a16 (has input S100a16) PMID:17030513; IEA
- S100a4: enables, IPI with S100a4 PMID:10869553; IEA; ISO
- S100a7a: enables, ISO PMID:21148126
- Samd11: enables, IPI with Samd11 PMID:16539743
- Sanbr: enables, IDA PMID:33831416
